RPS19
Homo sapiens, miEAA, NPInter mature

microRNAs (2):
- hsa-miR-193b-3p
- hsa-miR-501-3p
